Organism: Mus musculus
Source: miEAA, GO Annotations indirect mature

microRNAs (65):
- mmu-miR-3102-5p
- mmu-miR-17-5p
- mmu-miR-340-5p
- mmu-miR-486a-5p
- mmu-miR-223-3p
- mmu-miR-206-3p
- mmu-miR-369-3p
- mmu-miR-18a-5p
- mmu-miR-466m-5p
- mmu-miR-568
- mmu-miR-541-5p
- mmu-miR-5101
- mmu-miR-15a-5p
- mmu-miR-7578
- mmu-miR-499-5p
- mmu-miR-344e-3p
- mmu-miR-466j
- mmu-miR-327
- mmu-miR-706
- mmu-miR-3473a
- mmu-miR-669f-3p
- mmu-miR-362-5p
- mmu-miR-301a-3p
- mmu-miR-742-3p
- mmu-miR-539-5p
- mmu-miR-23a-5p
- mmu-miR-374b-5p
- mmu-miR-467f
- mmu-miR-136-5p
- mmu-miR-466h-5p
- mmu-miR-494-3p
- mmu-miR-214-3p
- mmu-miR-410-3p
- mmu-miR-26b-5p
- mmu-miR-466f-3p
- mmu-miR-144-3p
- mmu-miR-696
- mmu-miR-19b-3p
- mmu-miR-26a-5p
- mmu-miR-217-5p
- mmu-miR-148a-3p
- mmu-miR-7b-5p
- mmu-miR-19a-3p
- mmu-miR-365-3p
- mmu-miR-335-3p
- mmu-miR-466l-3p
- mmu-miR-344d-3p
- mmu-miR-181a-5p
- mmu-miR-20a-5p
- mmu-miR-129-5p
- mmu-let-7b-5p
- mmu-miR-669m-5p
- mmu-miR-687
- mmu-miR-466f-5p
- mmu-miR-297a-5p
- mmu-miR-9-5p
- mmu-miR-124-3p
- mmu-miR-205-5p
- mmu-miR-669n
- mmu-miR-30e-5p
- mmu-miR-216a-5p
- mmu-miR-1264-3p
- mmu-miR-152-3p
- mmu-miR-21a-5p
- mmu-miR-466q

microRNA set: locomotor rhythm (GO:0045475)
